Organism: Homo sapiens
Source: TFLink, small- and large-scale evidence

Targets (1):
- IL1B (interleukin 1 beta)

Transcription factor: SUGP1 (SURP and G-patch domain containing 1)
